# PMC6039466-41598 2018 28739 MOESM1 ESM.docx-3-ZBTB16 ZBTB16

Organism: Homo sapiens
Source: Enrichr library Rummagene transcription factors
Set type: gene sets mined from supplementary tables of open-access papers
Resource: https://rummagene.com/

Genes (53):
- AKR1C1 (aldo-keto reductase family 1 member C1)
- AKR1C2 (aldo-keto reductase family 1 member C2)
- AKR1C3 (aldo-keto reductase family 1 member C3)
- AKR1C4 (aldo-keto reductase family 1 member C4)
- AR (androgen receptor)
- ARHGEF5 (Rho guanine nucleotide exchange factor 5)
- BRCA2 (BRCA2 DNA repair associated)
- CALR (calreticulin)
- CAPNS1 (calpain small subunit 1)
- CAV2 (caveolin 2)
- CBR1 (carbonyl reductase 1)
- CBX1 (chromobox 1)
- CHEK2 (checkpoint kinase 2)
- CLDN3 (claudin 3)
- CTSB (cathepsin B)
- CXCL12 (C-X-C motif chemokine ligand 12)
- CYP19A1 (cytochrome P450 family 19 subfamily A member 1)
- DAB2IP (DAB2 interacting protein)
- EHBP1 (EH domain binding protein 1)
- ERBB3 (erb-b2 receptor tyrosine kinase 3)
- ETV1 (ETS variant transcription factor 1)
- ETV4 (ETS variant transcription factor 4)
- GSTK1 (glutathione S-transferase kappa 1)
- HSD17B1 (hydroxysteroid 17-beta dehydrogenase 1)
- HSD3B1 (hydroxy-delta-5-steroid dehydrogenase, 3 beta- and steroid delta-isomerase 1)
- HSD3B2 (hydroxy-delta-5-steroid dehydrogenase, 3 beta- and steroid delta-isomerase 2)
- HSP90AB1 (heat shock protein 90 alpha family class B member 1)
- HSP90AB3P (heat shock protein 90 alpha family class B member 3, pseudogene)
- IGFBP7 (insulin like growth factor binding protein 7)
- LAMC1 (laminin subunit gamma 1)
- LDHB (lactate dehydrogenase B)
- LPL (lipoprotein lipase)
- MAP3K7 (mitogen-activated protein kinase kinase kinase 7)
- MME (membrane metalloendopeptidase)
- MMP13 (matrix metallopeptidase 13)
- MSMB (microseminoprotein beta)
- MXI1 (MAX interactor 1, dimerization protein)
- NAT1 (N-acetyltransferase 1)
- NAT2 (N-acetyltransferase 2)
- NCOA2 (nuclear receptor coactivator 2)
- NDRG1 (N-myc downstream regulated 1)
- PAWR (pro-apoptotic WT1 regulator)
- PDZK1 (PDZ domain containing 1)
- PDZK1P1 (PDZ domain containing 1 pseudogene 1)
- PGAM2 (phosphoglycerate mutase 2)
- PGRMC1 (progesterone receptor membrane component 1)
- PHGDH (phosphoglycerate dehydrogenase)
- PIK3CA (phosphatidylinositol-4,5-bisphosphate 3-kinase catalytic subunit alpha)
- PRNP (prion protein (Kanno blood group))
- PTPRK (protein tyrosine phosphatase receptor type K)
- RASD1 (ras related dexamethasone induced 1)
- REC8 (REC8 meiotic cohesin complex component)
- ZBTB7A (zinc finger and BTB domain containing 7A)

Study: PMC6039466
